# NONHSAG030019

Organism: Homo sapiens
Source: miEAA, NPInter precursor

microRNAs (3):
- hsa-mir-181c
- hsa-mir-222
- hsa-mir-181d
